Gene set: 50S ribosomal protein L30e-like
Species: Homo sapiens
Database: Harmonizome dataset InterPro Predicted Protein Domain Annotations
Link: https://www.ebi.ac.uk/interpro/entry/IPR029064
Set type: protein domain
Association: protein-protein domain associations by sequence similarity to domain signatures
Measurement: association by computational motif search

Genes (15):
ETF1, GADD45A, GADD45B, GADD45G, MRM1, MRM3, NHP2, PELO, RPL30, RPL7A, RPP38, RPS12, SECISBP2, SECISBP2L, SNU13
